Organism: Homo sapiens
Source: Rat Genome Database disease ontology annotations
Evidence codes: IAGP association of genotype and phenotype

Genes annotated directly (1):
- LRP1 (LDL receptor related protein 1): IAGP from ClinVar; IAGP from OMIM; IAGP from ClinVar PMID:25741868

Disease: Developmental Dysplasia of the Hip 3
A disease characterized by an acetabulum with significantly decreased volume, which increases local stress on the articular surface and causes instability of the hip joint, with pain, disability, and eventually osteoarthritis of the joint. Caused by heterozygous mutation in the LRP1 gene on chromosome 12q13.
Identifier: DOID:9008735
Synonyms: DDH3
Parent terms: is a developmental dysplasia of the hip
